mRNA 3'-end processing
Xenopus laevis, Gene Ontology annotations

Any process involved in forming the mature 3' end of an mRNA molecule.

Identifier: GO:0031124
Synonyms: mRNA 3' end processing
Parent terms: is a mRNA processing; is a RNA 3'-end processing
Child terms with annotated genes: mRNA 3'-end processing by stem-loop binding and cleavage (4); mRNA alternative polyadenylation (2); co-transcriptional mRNA 3'-end processing, cleavage and polyadenylation pathway (2)
Aspect: biological process
Evidence codes: IEA electronic annotation; ISS sequence or structural similarity

Genes annotated directly (1):
- nudt21.L (nudix hydrolase 21 L homeolog): acts upstream of or within, IEA; ISS

Genes annotated directly: acts upstream of or within, ISS (4):
pabpn1.L, pabpn1.S, tent2.S, zcchc8.L

Genes annotated directly: acts upstream of or within, IEA (12):
- wdr33.L (WD repeat domain 33 L homeolog)
- cstf3.S (cleavage stimulation factor, 3' pre-RNA, subunit 3 S homeolog)
- cstf2.L (cleavage stimulation factor, 3' pre-RNA, subunit 2 L homeolog)
- cpsf4.L (cleavage and polyadenylation specific factor 4 L homeolog)
- cpsf4l.S (cleavage and polyadenylation specific factor 4-like S homeolog)
- clp1.L (cleavage factor polyribonucleotide kinase subunit 1 L homeolog)
- cstf1.S (cleavage stimulation factor, 3' pre-RNA, subunit 1 S homeolog)
- ssu72.L (SSU72 homolog, RNA polymerase II CTD phosphatase L homeolog)
- XB5939409.L (provisional ortholog of cleavage stimulation factor subunit 3 L homeolog)
- pcf11.S (PCF11, cleavage and polyadenylation factor subunit S homeolog)
- wdr33.S (WD repeat domain 33 S homeolog)
- cstf1.L (cleavage stimulation factor, 3' pre-RNA, subunit 1 L homeolog)

Further genes annotated to more specific terms (5):
- cpsf3.L (cleavage and polyadenylation specific factor 3 L homeolog)
- cpsf3.S (cleavage and polyadenylation specific factor 3 S homeolog)
- cpsf2.L (cleavage and polyadenylation specific factor 2 L homeolog)
- cpsf6.S (cleavage and polyadenylation specific factor 6 S homeolog)
- cpsf2.S (cleavage and polyadenylation specific factor 2 S homeolog)
